Organism: Homo sapiens
Source: GenCC gene-disease validity submissions

Genes (1):
- NR2F1 (nuclear receptor subfamily 2 group F member 1): definitive (autosomal dominant, Ambry Genetics); definitive (autosomal dominant, ClinGen) PMID:24462372 PMID:26986877; strong (autosomal dominant, Labcorp Genetics (formerly Invitae)) PMID:14738874 PMID:24462372; supportive (autosomal dominant, Orphanet) PMID:24462372; 2 more

Disease: Bosch-Boonstra-Schaaf optic atrophy syndrome
Identifier: MONDO:0014320
